Organism: Homo sapiens
Source: SynGO

Annotated genes (5):
- CACNA2D1 (calcium voltage-gated channel auxiliary subunit alpha2delta 1): PMID 19339603 (intacttissue, em, antibody)
- CPLX3 (complexin 3): PMID 15911881 (intacttissue, cultneuron, nonneuron, cellfree, confocal, wb, generic, ip, knockout, overexpression, antibody)
- FLOT2 (flotillin 2): PMID 23622064 (intacttissue, msms, generic, antibody)
- NTNG1 (netrin G1): PMID 25411505 (intacttissue, em, antibody)
- NTNG2 (netrin G2): PMID 25411505 (intacttissue, em, antibody)

Synaptic term: anchored component of presynaptic active zone membrane
GO term: GO:0099029
